Organism: Homo sapiens
Source: Enrichr library Rummagene signatures
Set type: gene sets mined from supplementary tables of open-access papers
Resource: https://rummagene.com/

Labelled down (73):
ACTG2, AIM2, ALOX5AP, ANKMY1, ATP12A, AURKC, BARHL1, BDKRB2, BEAN1, CA9, CBR1, CCL20, CLEC11A, CXCL5, CXCL6, DPP9, FABP6, FAM162A, FANK1, FCER1G, FGF18, GJB4, GOSR1, HAUS2, HSD11B1,
IL11, ISM1, ITGAX, KRT222, KRTAP20-2, LAMTOR2, LRFN5, LRRC15, MEGF8, MLF1, MMP9, MRTO4, MT1X, MT2A, NECAB2, NMNAT1, ODAPH, OR1I1, OR2AJ1, PAX4, PDGFRA, PILRB, RAB4B, RBKS, S100A1,
SAA1, SAA2, SAA4, SCG5, SLC12A2, SLC7A2, SLPI, SMARCD1, SORBS2, SPACA9, SPATA4, STMN2, SYCE3, TM4SF19, TMEM141, TMEM35A, TMPRSS2, TNFSF13B, TRAPPC6A, TSNAXIP1, VHL, VWA5A, WFDC3

Gene set: PMC5617412-oncotarget-08-61133-s002.xls-Diff Data CNNvs Vec Down-Unnamed 16
Study: PMC5617412
